Organism: Drosophila melanogaster
Source: Alliance of Genome Resources curated wild-type expression

Genes expressed here (1):
- Moe (Moesin): (larval stage, in situ reporter) PMID:20659588

Structure: larval MB calyx glomerulus A4
A larval mushroom body calyx glomerulus that receives synaptic input from a larval uniglomerular projection neuron 1a. It is usually located anteromedially within the calyx.
Identifier: FBbt:00007206
Parent terms: is a larval mushroom body calyx glomerulus
